# cervical dystonia

Organism: Mus musculus
Source: Alliance of Genome Resources disease annotations
Evidence codes: IEA electronic annotation

A focal dystonia that is characterized by simultaneous contraction of the agonist and antagonist muscles that control the position of the head contracting during dystonic movement which causes the neck to involuntarily turn to the left, right, upwards, and/or downwards.

Associated genes (1):
- H2-Ab1 (histocompatibility 2, class II antigen A, beta 1): implicated via orthology, IEA based on HLA-DQB1 (Hsa)

Identifier: DOID:0050840
Synonyms: intermittent torticollis; Psychogenic Torticollis; Spasmodic Torticollis; Torticollis; wryneck
Parent terms: is a focal dystonia
